Organism: Homo sapiens
Source: Alliance of Genome Resources disease annotations
Evidence codes: IAGP association of genotype and phenotype; IEA electronic annotation; IEP expression pattern

Associated genes (43):
- ACTA1 (actin alpha 1, skeletal muscle): implicated, IAGP
- BANF1 (barrier to autointegration nuclear assembly factor 1): implicated via orthology, IEA based on baf-1 (Cel)
- BANF2 (BANF family member 2): implicated via orthology, IEA based on baf-1 (Cel)
- CAPN3 (calpain 3): implicated, IAGP PMID:9150160
- CAV3 (caveolin 3): implicated via orthology, IEA based on cav3 (Dre) | implicated, IAGP PMID:9537420
- CAVIN4 (caveolae associated protein 4): implicated via orthology, IEA based on cavin4b (Dre)
- CHKB (choline kinase beta): implicated, IAGP PMID:21665002
- COL6A1 (collagen type VI alpha 1 chain): implicated via orthology, IEA based on col6a1 (Dre)
- COL6A3 (collagen type VI alpha 3 chain): implicated, IAGP PMID:9536084
- DAG1 (dystroglycan 1): implicated via orthology, IEA based on Dg (Dme)
- DMD (dystrophin): implicated via orthology, IEA based on Dmd (Rno), Dys (Dme), dmd (Dre)
- DRP2 (dystrophin related protein 2): implicated via orthology, IEA based on Dys (Dme)
- DYSF (dysferlin): implicated via orthology, IEA based on dysf (Dre) | implicated, IAGP PMID:9731526
- FKRP (fukutin related protein): implicated via orthology, IEA based on Fkrp (Mmu), fkrp (Dre) | implicated, IAGP PMID:11592034
- FKTN (fukutin): implicated, IAGP PMID:19342235; IAGP PMID:19179078; IAGP PMID:20961758 | marker, IEP PMID:10852541
- FLAD1 (flavin adenine dinucleotide synthetase 1): implicated, IAGP
- LAMA1 (laminin subunit alpha 1): implicated via orthology, IEA based on lam-3 (Cel)
- LAMA2 (laminin subunit alpha 2): implicated via orthology, IEA based on lam-3 (Cel), lama2 (Dre) | implicated, IAGP PMID:7550355
- LMNA (lamin A/C): implicated via orthology, IEA based on LamC (Dme), lmn-1 (Cel)
- LMNB1 (lamin B1): implicated via orthology, IEA based on LamC (Dme), lmn-1 (Cel)
- LMNB2 (lamin B2): implicated via orthology, IEA based on LamC (Dme), lmn-1 (Cel)
- MYH8 (myosin heavy chain 8): marker, IEP PMID:3513005
- MYOT (myotilin): implicated, IAGP PMID:10958653
- PLIN4 (perilipin 4): implicated, IAGP
- POMGNT1 (protein O-linked mannose N-acetylglucosaminyltransferase 1 (beta 1,2-)): implicated, IAGP PMID:17030669
- POMT1 (protein O-mannosyltransferase 1): implicated, IAGP PMID:16575835
- POMT2 (protein O-mannosyltransferase 2): implicated, IAGP PMID:17634419
- POPDC3 (popeye domain cAMP effector 3): implicated via orthology, IEA based on popdc3 (Dre)
- SGCA (sarcoglycan alpha): implicated, IAGP PMID:8069911; IAGP PMID:9192266
- SGCB (sarcoglycan beta): implicated, IAGP PMID:9631401
- SGCD (sarcoglycan delta): implicated via orthology, IEA based on Scgδ (Dme) | implicated, IAGP PMID:8841194
- SGCG (sarcoglycan gamma): implicated via orthology, IEA based on Scgδ (Dme)
- SGCZ (sarcoglycan zeta): implicated via orthology, IEA based on Scgδ (Dme)
- SNTA1 (syntrophin alpha 1): implicated via orthology, IEA based on Syn1 (Dme)
- SNTB1 (syntrophin beta 1): implicated via orthology, IEA based on Syn1 (Dme)
- SNTB2 (syntrophin beta 2): implicated via orthology, IEA based on Syn1 (Dme)
- SYNE1 (spectrin repeat containing nuclear envelope protein 1): implicated, IAGP PMID:25091525
- TNF (tumor necrosis factor): marker, IEP PMID:10235436
- TRIM2 (tripartite motif containing 2): implicated via orthology, IEA based on tn (Dme)
- TRIM3 (tripartite motif containing 3): implicated via orthology, IEA based on tn (Dme)
- TRIM32 (tripartite motif containing 32): implicated, IAGP PMID:11822024
- TRIM63 (tripartite motif containing 63): implicated via orthology, IEA based on Trim63 (Rno)
- UTRN (utrophin): implicated via orthology, IEA based on Dys (Dme)

Further genes annotated to more specific terms (162):
ANO5 ANXA11 ASAH1 B3GALNT2 B4GAT1 BET1 CACNA1C CACNA1D CACNA1F CACNA1S CAPN1 CAPN11 CAPN12 CAPN13 CAPN14 CAPN2 CAPN8 CAPN9 CELF3 CELF4 CELF5 CELF6 CLCN1 CNBP COL12A1
COL4A1 COL6A2 CRPPA CTNNAL1 CTSS DES DMPK DNAJB1 DNAJB13 DNAJB2 DNAJB4 DNAJB5 DNAJB6 DNAJB7 DNAJB8 DNMT3B DOK7 DPM3 DTNA DTNB DYNC1H1 EGF EMD EML1 EML2
EML3 EML4 EML5 FAT1 FER1L4 FER1L5 FER1L6 FHL1 FLNA FLNB FLNC FRG1 GIPC1 GMPPB GNE GOSR2 GSR HIF1A HMGCR HMGN2 HNRNPA1 HNRNPA1L2 HNRNPA1L3 HNRNPA2B1 HNRNPA3
HNRNPDL HOOK1 HOOK2 HOOK3 INPP5K ITGA7 JAG2 KCNMA1 KCNU1 LARGE1 LDB3 LEMD1 LEMD2 LEMD3 LIMS2 LRIF1 LRP12 MATR3 MBNL1 MBNL2 MBNL3 MSI1 MSI2 MSTO1 MTAP
MYF5 MYF6 MYH1 MYH13 MYH15 MYH2 MYH3 MYH4 MYH6 MYH7 MYH7B MYOD1 MYOF MYOG NOS1 NOS1AP NOTCH2NLC OTOF PABPN1 PABPN1L PFKM PITX2 PLA2G6 PLEC POGLUT1
POMGNT2 POMK POPDC1 PSMC5 RBFOX2 RILPL1 RXYLT1 SCN4A SELENON SIX4 SIX5 SLC25A31 SLC25A4 SLC25A5 SLC25A6 SLC6A14 SLC6A5 SMCHD1 SNTG1 SNTG2 SNUPN SQSTM1 STUB1 SYNE2 TCAP
TIMP2 TMEM43 TNPO3 TOR1AIP1 TRAPPC11 TRIP4 TTN VCP VDR VWA1 ZCCHC13 ZMPSTE24

Disease: muscular dystrophy
A myopathy is characterized by progressive skeletal muscle weakness degeneration.
Identifier: DOID:9884
Synonyms: muscular dystrophies; myodystrophica; myodystrophies; myodystrophy
Parent terms: is a myopathy
Child terms with annotated genes: congenital muscular dystrophy (32); oculopharyngodistal myopathy (4); autosomal recessive distal hereditary motor neuronopathy 7 (1); oculopharyngeal muscular dystrophy (2); distal myopathy (24); glycogen storage disease VII (2); Duchenne muscular dystrophy (45); limb-girdle muscular dystrophy (72); Emery-Dreifuss muscular dystrophy (25); facioscapulohumeral muscular dystrophy (10); myotonic disease (29); Becker muscular dystrophy (1)
